response to reactive oxygen species
Homo sapiens, Harmonizome dataset GO Biological Process Annotations 2025

Any process that results in a change in state or activity of a cell or an organism (in terms of movement, secretion, enzyme production, gene expression, etc.) as a result of a reactive oxygen species stimulus. Reactive oxygen species include singlet oxygen, superoxide, and oxygen free radicals. (Gene Ontology, GO_0000302)

Link: http://amigo.geneontology.org/amigo/term/GO:0000302
Set type: biological process
Association: gene-biological process associations from curated gene annotations
Measurement: association by literature curation

Genes (61):
MMP3, FYN, HMOX1, ATM, MPV17, COA8, HIF1A, SIRT1, ADAM9, PRDX3, DLC1, TXNRD2, SPAM1, APOE, SLC8A1, PDK2, FER, SOD1, APOD, GSTP1, MAPT, PEX12, S100A7, TET1, ERCC6L2,
OGG1, MAPK9, HBA1, CRYGD, RLIG1, CAMKK2, ROMO1, GPX1, PJVK, PRDX5, PXDN, MAPK8, SRC, PEX14, HYAL2, PTPRK, MT3, PEX10, PEX2, PLK3, AGAP3, UCP1, PTPRN, GLYAT, GPR37,
PRKD2, RPS3, GPR37L1, LRRK2, TPM1, AMBP, PEX13, FOS, HBB, PDGFRA, PEX5
